MP_ABNORMAL_OXYGEN_LEVEL
Mus musculus, MSigDB 2026.2.Mm, Mammalian Phenotype Ontology

any anomaly in the concentration of the gaseous element that is essential for animal and plant life

Exact source: MP:0001574

Members (256):
Jag2, Lgr5, Rcn3, Vegfa, Grcc10, Xbp1, Rspo2, Igf1r, Lama4, Smpd3, Ackr3, Zswim8, Gbx2, Msx1, Rbpms, Aldh1a3, Atoh1, Scn2a, Gba1, Polb, Wfdc2, Muc5b, Bclaf1, Ss18, Ada,
Adra2b, Rb1, Fst, Nrg1, Fstl1, Ndst1, Myog, Aldh1a2, Erbb3, Insm1, Mcrip1, Crb3, Cgn, Zfp148, Tfrc, Trps1, Usp22, Dvl2, Epha3, Sox10, Lrp4, Scnn1a, Hoxa1, Cacna1s, Chrng,
Ola1, Nkx2-5, Ptf1a, Npas3, Tal1, Sox18, Epo, Stim1, Parp6, Ryr1, Kifbp, Gja1, Nbea, Hspa5, Slc5a7, Runx2, Zeb1, Usp1, Flvcr2, Hif1an, Clip3, Chrd, Cyld, Cdk5, Col25a1,
Fgfrl1, Gskip, Lif, Ano1, Sepsecs, Caprin1, Ep300, Ybx1, Ilf3, Mex3c, Abca3, Hnrnpa3, Phf14, Loxl2, Cldn2, Hdac2, Acvr2b, Spag17, Zfp536, Adamtsl2, Gpr4, Col2a1, Edn2, Dock1, Fgf9,
Sox5, Mb, Tgfb3, Pou3f1, Foxg1, Eif4e2, Snx5, Git1, Slc5a3, Ldb3, Hoxa5, Thap11, Matr3, Tnrc6c, Ryk, Tmem38b, Ror2, Nedd4l, Cdkn1c, Atf2, Dlx2, Ripply3, Errfi1, Musk, Kcnj2,
Pbx3, Arl6, Sox11, Edn1, Egfl7, Luzp1, Mymx, Ywhae, Prop1, Vcan, Cc2d1a, Srrm4, Mapk6, Slc4a4, Pds5b, Man1a2, Plxnd1, Lox, Star, Slc18a3, Kat6a, Pfkm, Xdh, Lmf1, Kdm6b,
Hikeshi, Slc27a4, Npr2, Fgf18, Fbxw8, Pax3, Hba-a1, Atxn1l, Kif5a, Stk40, Xrcc2, Pitx2, Egfr, Atp2a1, Syne1, Phox2a, Prox1, Klf7, Col4a1, Sp7, Nosip, Gad1, Yy1, Rap1gds1, Smarca4,
Gsx2, Pkdcc, Ecel1, Alx1, Jam3, Itgb1, Robo3, Mafb, Stac3, Dvl3, Nr3c1, Igf2r, Pou2f2, Sod2, Mn1, Ubl4a, Celsr3, Rhot1, Pthlh, Th, Fkbp8, Hif1a, Psen1, Lpcat1, Sftpb,
Slc17a6, Pex10, Wdfy3, Dhcr7, Comt, Wnt2, Rufy3, Tmtc3, Grid2, Zfhx4, Irx1, Ednrb, Prrx1, Tgfb2, Ror1, Epas1, Rai14, Ttn, Nfib, Myc, Pdpn, Grem1, Tlx3, Fzd3, Slc38a2,
Dbx1, Ndn, Lhx5, Erbb2, Fgf8, Olig3, Mapk8ip3, Ift27, Ltbp1, Trip11, Grin1, Rapsn, Mks1, Jun, Ift25, Lpl, Inppl1, Safb, Adam17, Cyp1a2, Nos3, Hmox2, Amer1, Dach1, Phox2b,
Dlg1, Cux1, Tcf21, Lrp2, Fosl2, Daam1
